Organism: Homo sapiens
Source: DSigDB
Evidence: approved drug, ChEMBL activity

Targets (11):
- ATXN2 (ataxin 2): Potency 39810.7 nM
- BAZ2B (bromodomain adjacent to zinc finger domain 2B): Potency 39810.7 nM
- CYP1A2 (cytochrome P450 family 1 subfamily A member 2): AC50 7079.46 nM
- CYP2C19 (cytochrome P450 family 2 subfamily C member 19): AC50 28183.8 nM
- EHMT2 (euchromatic histone lysine methyltransferase 2): Potency 70794.6 nM
- GFER (growth factor, augmenter of liver regeneration): AC50 1013.0 nM
- IDH1 (isocitrate dehydrogenase (NADP(+)) 1): Potency 14581.0 nM
- KCNH2 (potassium voltage-gated channel subfamily H member 2): Potency 3981.1 nM
- KDM4A (lysine demethylase 4A): Potency 19952.6 nM
- MPHOSPH8 (M-phase phosphoprotein 8): Potency 35481.3 nM
- RAD52 (RAD52 DNA repair protein): AC50 25270.0 nM

Compound: Chlorpromazine hydrochloride
